Organism: Homo sapiens
Source: ChEA3 tissue library, fibroblast
Content: genes co-expressed with the factor in samples of this tissue

Co-expressed genes (300):
NCOR2, PACS1, DVL3, TNS1, RERE, WIZ, CMIP, BCL9L, SKI, FOXP4, ATN1, MEF2D, MGRN1, WASF2, SEC16A, CDC42BPB, ZMIZ2, ABL1, POM121C, SAMD4B, BGN, MLLT1, HSPG2, KMT2B, WDTC1,
CSNK1D, RARA, SRCAP, KIRREL1, MYO9B, CEP170B, PLXNA3, TRIM8, FURIN, MARK4, CIC, SLC9A1, TNRC18, ZMIZ1, GNA12, ZFAND3, RAB11FIP3, CTIF, ANKRD52, SUPT6H, PLXND1, NFE2L1, ZDHHC8, NFIC, MPRIP,
LRP10, GLIS2, FBRS, IQSEC1, KMT2D, DNM2, MAPKAPK2, HDAC7, SCAMP4, SELENON, RAI1, PPP6R1, PPARD, MAP4, MICAL2, POLR2A, PLEKHG2, DLGAP4, SLC41A1, KRT7, SYNPO, SYDE1, PRKACA, TGFB1, NDST1,
GSK3A, ATXN2L, SRRM2, GPR107, COL1A1, SIRPA, ATF5, MYL9, LENG8, KDM2A, ABCA2, MAP7D1, MAST2, PPP1R12C, NFASC, EPN1, HNRNPUL2, CREBBP, ULK1, CLSTN1, CAMTA2, COL4A2, MICALL1, ZSWIM4, ACTN4,
NCKAP5L, PPP1R18, SYVN1, SRC, NUMBL, AKT2, CUX1, KDM4B, CDC42EP1, TESK1, PIP5K1C, ATP2A2, MECP2, SYMPK, NAV1, MNT, LRP5, BRPF3, AP2A1, PKD1, INPPL1, TLN1, ZNF865, IGF2R, CUEDC1,
STIM1, AP2A2, LRP1, RRBP1, PCNX3, ARHGAP23, PLXNA1, LIMK1, POM121, MLLT6, AC138969.4, TIMP2, TEAD3, PLXNB2, RIPOR1, SH3GL1, MINK1, INF2, NLGN2, CTDNEP1, OSMR, CDK11B, SBNO2, MMP14, CHMP4B,
MXRA7, ZBTB7A, RUSC2, GNA11, DMWD, SORBS3, NFIX, RAB5B, FHIP2B, TMEM259, MGAT4B, SLC4A2, PIEZO1, GNB1, TMEM127, SF1, VEGFA, SMURF1, ZNF592, BAHCC1, PLEKHM2, SRF, PRR12, MEGF8, TNPO2,
PABPC4, NPIPA1, PCGF2, SCAF1, SLC38A10, COL5A1, LAMP1, TMEM214, ADAMTS7, NRBP2, FBRSL1, RAPGEF1, DLST, RPL28, REXO1, LTBP3, PXDN, LAMB1, WNK1, MARK2, GALNT2, PITPNM2, TGOLN2, ARHGEF11, KDM6B,
ABR, RP11-1212A22.1, ANKRD11, EPAS1, ZNF777, HNRNPUL1, RAB11FIP5, SLC22A23, TBC1D9B, ITPRIP, LASP1, PLBD2, MYO1C, TBC1D2B, ARHGDIA, RGP1, TEKTIP1, LRFN3, GALNT10, KSR1, DAB2IP, ATXN7L3, TEX261, DLG4, IL17RA,
CRTC2, ERF, RPTOR, SNX33, UBE2H, CLCN7, DACT1, MAVS, APBB2, MTCL2, ENTREP3, INTS1, TBC1D10B, UNC5B, ARHGEF1, VGLL4, SPOCK1, SH3PXD2B, TTYH3, GATAD2A, NATD1, ARHGEF2, TSC2, MYADM, USP35,
FBLIM1, MYH9, ATF6B, MAFK, CNOT3, NPLOC4, LARP1, VDR, TRAF3, SH3PXD2A, GRINA, GNB2, ELF4, HNRNPUL2-BSCL2, BCORL1, GRK2, USF2, RXRA, AFAP1, PATL1, SETD1A, PPDPF, POFUT2, TMEM131, BMP6,
CTDSP2, TNIP1, KLHL21, DAG1, BACE1, FKBP10, SLC38A12, PEA15, SMG6, MED25, DGKZ, PTPN23, FAM20C, SH2B1, TBKBP1, ATG9A, CLPTM1, CARM1, AP3D1, AGPAT3, MAN2B2, UBE2Z, TMEM63B, DLG5, PANX2

Transcription factor: MLXIP (MLX interacting protein)
